microRNA set: MTRF1L
Species: Homo sapiens
Database: miEAA, NPInter precursor

microRNAs (2):
hsa-mir-26a-1, hsa-mir-411
